H3K27ac MCF-7 hg19
Homo sapiens, Enrichr library ENCODE Histone Modifications 2015

Set type: genes marked by a histone modification in a cell type, from ChIP-seq
Resource: http://genome.ucsc.edu/ENCODE/downloads.html

Genes (2000):
PCCB TP53BP1 DECR1 ATP2C2 HMGN2 SNAP23 LRRC57 SNORA57 ZNF777 MRPL47 ABHD14B PYCR2 DAGLB MRPL19 MRTO4 HADHB FBXO9 OXA1L TRAPPC12 EIF2B5 SNORD54 HEXIM2 BICRA RABEPK PAF1
NMT1 PKIB WDR73 KAT7 UCP2 ZNF260 CRYZL1 DDX31 RUSF1 LOC641467 NGRN SIN3A KRT13 ZRANB2 RPS16 PRSS27 MRPL9 PCBD1 PTK6 TNFSF10 C8orf76 PRRT2 ABRACL IRX4 MC1R
LOC100130992 EEF1AKMT3 MRPL51 TOP2B MIR4741 USP16 LDAH RPL22L1 ARHGEF11 PLEKHA8P1 CYB5D1 SLC35H1 EIF5 OSGEPL1 ZFP30 COX17 TMEM258 INPP5J ZNF75A EMSY ATP6V1C1 POP4 GPATCH4 LAMTOR5 NECAP2
ZNF568 PIK3CA USP8 FUBP1 EIF6 KLF3 DXO KRT23 MRPL48 RPL41 METTL26 METTL25 SLC25A35 MIR330 ZC3HAV1 ZFTRAF1 ZBTB10 IFIT5 IKBKG SNORD74 BACE2 EXOC8 SRGAP1 LAMTOR2 FBXO7
TMEM177 KIF20A GOSR2 ZFP1 ABHD10 MRPS18C CBX3 PSMA4 NFKBIZ KMT2E-AS1 RETSAT PIGH PLIN2 BCKDHA ADCK2 LEMD3 CEP70 SPAG7 LYSMD1 SPG7 REV3L RHOBTB3 SART1 EFTUD2 ZNF205
HSPA8 MRPS7 EXOSC8 NAXD UQCC1 BRMS1 PPM1H CENPP MBTD1 PMS2P4 MIR24-2 SRSF9 RNF6 PDE7A PDIK1L RPL27A DDX55 NPRL3 ZMYM6 SAV1 WASHC5 MAPK7 PRR19 WARS2 CCDC24
ZBTB34 RPL9 HTRA2 NIPSNAP3A LOC100506233 IKBKE SAYSD1 ZBTB6 COIL SRSF6 TLNRD1 SLIRP-OT1 UBE2D4 ZNF860 SHKBP1 BLCAP LRRC28 ARL1 USE1 PPP6R3 LOC284751 METTL4 CCDC7 RNF10 LOC100287944
ERCC1 B2M CDK2AP1 UFL1 SNRPC VPS51 MRPS28 HPS1 TEKT4P2 CHMP3 SLC26A1 FBXL5 TYW2 ARMC5 TMEM208 ZMYND11 SNORA13 SH3BGR FRS2 ZNF544 KBTBD3 TRMT112 MKS1 PRPF6 LAMTOR4
MRPL21 ZSCAN25 TRMO RAB27A IGSF9 COMMD10 MAN1A1 ZC3H15 FARSA ZBED3 MEF2D SNORA24 ZFYVE16 TSG101 AP5M1 PTCD3 ZNF438 NME6 OSGEP STK36 COG5 ZNF778 RBM34 AZIN1 SYNE4
TMPPE RPS26 CASD1 TMED1 KDM5B RPS23 TRAPPC13 LOC100130264 ZC3H4 RFC3 ZNF169 ELL3 NOP10 MGA NDUFAF7 KLF3-AS1 MTF2 LOC730091 ZNF432 RUSC1-AS1 GLYCTK HCFC1 DUS2 SURF6 UFSP2
ZZZ3 SMG8 SLC25A21 EIF3I USP47 U2AF1L4 WDR83OS NVL PTPN14 GORASP2 ASB1 STAM2 HYCC2 NUDT1 UQCC6 ATPSCKMT CRTAP DCAF16 UBQLN1 MIR3122 RNF20 SDR39U1 CHMP2B TIGD1 SASH1
ZNF846 SNORA17A PCYT1A NEK11 NAA16 SFXN4 VPS33A ALG2 NFS1 PSMD12 SELENOT YIPF6 FUS STX17 MRPL38 MTBP TRMT10B SEM1 IPO13 MIR3143 XAB2 ANXA11 DHX40 SULF2 SYVN1
YWHAH-AS1 FLJ46257 FLCN YEATS4 ARMC10 CEP20 CDK13 ATG12 PGRMC2 SNF8 RAD51C NAT8B NDUFS3 FANCD2 CDC123 PGAP1 RCC1L GART HOXC9 LOC100289361 EIF2S3 PEX13 CPNE1 NIT2 DNAJC16
DENND1B XG PFDN1 ZNF620 BAGE2 ZNF394 C2orf15 PRRC2C EAF1 CMSS1 TMEM101 ATL1 LOC100507501 MCMDC2 STAM PGCKA1 POLR1A MDM2 ARMCX6 BRAP UBA2 GTF3C6 HNRNPH3 NUDT13 TYW5
ST20 CAGE1 HAUS4 ERCC6L2-AS1 SLC25A6 ZSCAN22 GDAP1 C1orf198 BLOC1S6 PYM1 FANCF NDUFA13 CFAP90 IFNAR1 RNF207 LRRC61 PRXL2A CARD8 TIMM22 SLC35F5 ATG4B SSU72 BRAT1 NIF3L1 CNPY3
MTX3 PIP5K1A PIGL BTF3 LEO1 ZNF575 SIKE1 TEAD2 SCARNA13 FCSK DHX30 TMTC3 ACBD3 NCOA3 ST7-OT4 CCDC77 PARP2 RBL2 LOC100131089 FILIP1L LMAN2 ST7L SEC23B NDUFB5 LAMB3
RAD1 TINF2 TNS2 GLUL IFT74 SFT2D1 PHAX LOC113230 SLC33A2 OTULIN RIPK2 FAM168B NOC2L CCNJ ECHDC1 SCRN3 ESD ZNF337 TMA7 ZSCAN26 COX11 NUCLEOLIN MTIF2 COPB2 EXO1
TNRC18 ROMO1 ZNF433 THSD1P1 SUPT6H SLC16A13 NECAP1 ZNF335 SMG5 HNRNPDL CEP95 RPL7 GTF2F1 ASAH2B CMC1 EMB TBP LSG1 FBXO4 PITPNC1 DRAM2 REPIN1 DHX36 VPS37C FYB2
KDM5C NOD1 DCAF13 RB1CC1 KDM4C CALM2 ZNF616 TRIM33 TTC14 BTBD19 TTC32 LETMD1 SERPINA1 WDR75 RPL30 SNHG20 SNHG32 TMED10 TARDBP LOC728558 STAT6 METTL6 GTF2IRD1 ATP6V1G1 SRSF5
TTC8 UBB COPB1 CFAP45 TRIM44 TBK1 LMAN2L SLC61A1 MOCS3 KNL1 LOC100130581 MUC5B DSTYK MAPK6 NUDT17 DPAGT1 EFR3A VCPKMT DMAC2 ZNF805 UBE2V2 OSMR RBM48 TBCB TAF12
DUS4L MTERF4 FUZ ZNF621 TMEM79 MIR933 TIA1 TAF9 ZNF148 CCDC51 VPS35L MGME1 ANO6 C5AR2 ZNF431 PDCD2 TCHP SNX11 TARS2 LOC645676 TAF1A BZW2 GTF2H3 NOP53 PRKCI
ARID2 TMEM128 ITPKB FOXJ2 CGGBP1 KDELR2 LOC148189 TMEM18 EME1 SGF29 THAP7-AS1 THUMPD3 S100A10 ZBTB26 RSL1D1 DYNLRB1 SACK1G FSBP PTPMT1 TTI2 POLG2 DBR1 DDX21 MFSD1 MYL12A
JMJD6 SNORD60 NUP85 MIR3191 ONECUT1 ERCC5 SFR1 ID3 ABCC10 BCAS4 DDX19B UQCC2 COXFA4 ZNF623 HENMT1 ZNF770 CCT7 CEBPD DCTN1 MTMR9LP SRP14 TAF11 ST7-AS1 TAF2 SLC10A7
PNO1 DRC8 LOC100507240 HINT1 HNRNPA1P10 LOC100499177 LOC100505483 RNPC3 GANC BAGE4 GLRX2 ZNF141 DNAH3 ARL5B TMEM161B MAP4 LOC285965 PGLS PPIL3 EIF3E AKR1A1 ZNF630 OSBPL8 SFSWAP CCT2
DERL1 S100A3 EIF2AK1 TIMM9 SCYL3 ACIN1 CC2D2B NKAPD1 IFT80 COL6A4P1 PSMB4 CENPT CHCHD3 GFOD2 SHBG AASDH UBR1 ZNF708 TAGLN2 KTN1-AS1 TTC1 RPH3AL TRUB2 RPRD1A BSDC1
MGC72080 FAM218A NACA4P SEC23IP SRP54 SEC22C NHLRC2 MTRF1 MIR141 POGLUT1 DEDD2 LEKR1 LOC100506451 TTC31 NFIA LDHD LSM14A PLA2G4F SCAND3 SDHC MINDY3 DPH6 ATP6V1H ZFYVE19 CLNS1A
BRPF1 GABPB1-IT1 ZNF200 CDIPT VTI1A SNORA78 POLE3 POMT2 SNORD49B DNAJB4 SNRNP200 ZFAT C2CD5 IL4I1 TOPBP1 SEPHS2 CYP51A1 ZBTB8A ZNHIT6 IL6R ZMYM1 UQCC3 PREPL MIR611 LOC100506795
SLEAR SAR1B HNRNPA1 TRPS1 PRPF38B UBE2D2 ATRX HPS5 MASTL FEN1 PRORSD1P SMIM19 LOC401980 MYBBP1A LOC100288846 CYB561D1 SF3B3 ZFAND2A BBS9 INAVA TACO1 FCHSD2 GRIPAP1 RRN3 MB
ZNF750 CHM CHMP1A SLC35A5 ACSS3 DNAJC27 TM9SF1 SNORA21 LOC100287015 PIH1D2 GPR176 SLC25A53 KIAA0319L USP15 SLC7A6OS SNRPB2 ZNF410 REXO4 NSUN3 FREM2 ZNF500 PPP2R3C H1-4 OTUB1 AAAS
NSUN6 POLR3GL DLST VWA8 USP40 ZBED8 HSPA13 SEC24C EEF1B2 IVD RIOK2 ICA1 C2orf76 VPS45 MIR760 C1orf53 C16orf46 SREBF1 MED21 SMARCAD1 NARF MIEF2 CDC42BPA ERBIN CNPY4
LOC100507246 FSAF1 PLOD1 PSMD7 ZNF613 AGAP2 MRPL40 SMIM5 WHAMM LOC400084 ZDHHC6 KIAA1143 SERINC3 LOC100134713 C19orf48P PIGC PRKDC SUMF1 ORC3 ZNF266 SF3B4 PRKAG1 ZKSCAN5 TRIQK ITGAV
TRAPPC6B MCM4 DDX3X COPS8 MFSD11 PSMD5 SCAMP1 SNORD26 ATF6 LOC100130557 SYT12 MAB21L3 DUT RBM4B SQOR NDUFB9 MRPL53 ZC3H6 RPRD1B C1orf52 PSMD9 IFT70B DDX11L2 YARS1 MED28
LOC100128531 NCOA7 UBAP1 FZD6 STK11IP HEXA ZNF557 RAB28 RPL37A RABGGTB ZNF317 ZNF689 ANP32E PSMC6 DCAF6 PLEKHG2 BORCS7-ASMT CLHC1 BBS5 TRAPPC3 H2BC4 TSEN15 OXSM ZNF786 ZNF790
ZNF628 ALKBH4 PEX39 IFITM10 RBM22 TMSB4X CEP290 SMC3 MDM4 CBY1 LLPH CAMKMT OSBPL10 PCGF1 POLR2B BRK1 PMS1 ZNF629 NBR2 HMGXB3 RDH14 RPS25 PNKP GGA1 FUT3
PSMD13 FBXL13 FOXJ3 NHLRC3 VASP TMEM183BP TRIM4 LOC100507053 ZNF566 PPP5C PPHLN1 NBPF1 ZSCAN16 TRIP11 ALAS1 GDPD1 CHCHD5 CIRSR IFT38 ZNF484 ZMYND12 ETV3 TFF3 CTBP1-DT DPY19L4
MIR3184 HNMT ACOX3 BKGD NUDT9 FBXO5 USP24 POMP ZNF391 ZNF614 PRH1-PRR4 H2AC4 MRPL33 GIN1 ZNF79 ANAPC10 PBK UBTF SBDS NEK7 DMXL2 CANT1 BORCS7 TXNDC17 ZNF417
RCHY1 ASB8 OXNAD1 GAR1 LOC100132356 SUCLG1 ZNF829 HARS1 NDUFB1 PAQR7 GTPBP8 SNORD15A SNX5 SRRM2 IAH1 PPP1R13L MTERF3 H2AC7 SNORD58B ZNF248 RIGI RCE1 TOMM6 LOC641298 COQ4
FBXO36 C19orf12 UBE2T RPL19 XPNPEP3 GRB7 ZFC3H1 CPSF3 MAP3K20 MRPL22 IFITM3 AIMP2 HARS2 SMTN PSMB5 ORC4 RPL39 ARFGEF2 BDKRB2 SEC61B ARL4A RPL35 TRIP4 EIF2B1 NMI
LOC100505687 WDR5B ERAP1 CDC26 TIMELESS PRMT7 REEP4 HNRNPK LRPPRC RPL32P3 MEST SPRTN ADH5 B4GALT7 ACP2 MCRS1 CNOT8 SECISBP2 SPPL2A LOC100130880 DNAAF2 USP1 ACBD5 PTPDC1 DBIL5P
UQCRQ RNF223 PRPF8 GPN2 TBCK NELFCD M6PR CCZ1B TMEM91 XPO4 CTSL GALNT6 MIR2110 LOC646903 LOC643770 MYO6 TSPAN31 LOC100505681 NAA50 GUF1 FKBP14 MIR4692 APRT FAM227B THAP4
UBXN1 ATG101 NDUFB7 PCNX4 SREK1 NRBP1 THRB KBTBD4 MTERF1 GABPB2 METTL23 LOC100507466 SENP7 UNC13D CDC25B RPL21P28 MIR3193 MIR1915 ALKBH6 EXPH5 UBALD1 ZNF573 ARMCX5-GPRASP2 TSLIG2 U2AF2
ECD CBR3 TAF13 NDUFS4 PRORP MIR3661 PSENEN MRPS35 PRMT1 PSMC1 TGOLN2 CCDC66 FOS FBP1 HCG11 PPP1R3D CSRP1 MPHOSPH10 SRSF3 TSNAX-DISC1 HDAC2 AP2B1 MRPL35 CEP44 FRAT1
ATAD2 UFM1 YWHAZ MGP UBN2 BRD8 IL17RC CDKL3 TMEM168 LARP1 CCDC32 DHRS4 UBE2I MIR4707 CCT6A2P MAD2L1BP PANK1 LDLR MAVS CRACR2B LOC253039 RPS6KB1 FMO5 CHCHD1 TGM1
CIP2A ZGPAT RIDA HAUS2 MYG1 ANAPC16 PEX16 TMEM154 NUDT22 HOXB7 VPS13B TCP11L1 SNX4 THAP6 DNAAF10 LOC100289495 VMA22 UBE3B EIF1AD MRPS17 SRCAP CEP41 PSCA SLC35B1 TRPT1
ELP4 RFXANK CPSF2 RNF25 ZKSCAN3 RNU6ATAC ZNF24 SLC25A38 BCL7B ERI2 CCT6B TRIAP1 TMEM183A JKAMP FARSB BYSL SNORA50C SP140L INO80D EMC1 RBBP8 COMMD2 IPO11 CRCP SLC39A8
MRPS11 MRPL12 FBXO22 THAP1 RALA ACAD10 COQ3 WASH2P ICE2 RFC4 C11orf58 SDSL RORC AP5S1 LOC257396 ITPR3 LOC100506686 MACC1 LMNB1 RBAK-RBAKDN MFSD8 DYNLL1 ACVR2B RBM8A ANKRD13C-DT
NOP16 GTF2H1 ZNF585B LOC100132707 TIMM50 CWC27 EXOC5 NCEH1 PDE12 PSMB10 KCTD20 SNHG6 SNX27 LOC284408 NFE2L2 C2CD4D CCT3 CLASP1 ATP5MF TUBB3 PCIF1 PPP1R12A KIAA0753 AXDND1 ABCE1
CMC2 MED29 THAP2 LOC100128191 CCDC71 GOLIM4 GOLPH3 RAMAC ODR4 PDAP1 GBE1 ARL15 TSNAX TFIP11 ARGLU1 TMEM143 UBE2K TMPRSS13 PDGFRL MRPL13 C11ORF48 NECAB1 RTF2 ATXN7 YME1L1
G2E3 H3C4 NBEAL1 PIERCE1 METTL2A ZNF429 CLTC EIF2S1 LGALS8 EIF3H GADD45B PGGT1B INTS2 NUDCD2 TSPYL1 APEX1 LOC100271836 PPIH SNW1 NDUFS5 DERL2 S100A4 EIF5A MYNN PLAGL2
CIB3 TEX10 SDF2 DHPS HIGD2B PET117 MIX23 LOC153684 NCDN ALG14 CIART LOC646851 ACTRT3 PSMA2 MED12 SDCCAG8 SNRPA1 ARMC8 GOLPH3L RBM5 ANAPC1 USF1 UBXN2B TRAPPC4 RBBP5
RWDD2B QTRT2 PMEL SRP19 LOC100268168 ATG14 CNIH1 MED25 WDR24 RPL11 RNASEL WASF2 SCAF8 RPS27 AGAP2-AS1 RPL26L1 PDCL PRKCH DPM1 RPAP2 FAM13B S100A14 PDCD2L FBXW4 CCDC9
OGG1 HIGD2A OSTC ZC3H13 UGT1A6 DDX54 RBSN MED20 TMEM138 WDR37 UROS HSCB LOC730227 SPR S100P PXT1 ANAPC15 LINC01588 PFDN2 PCDHA6 JOSD2 RPL4 IMPACT SIX5 ZRSR2
SUPT7L MAP3K11 TNPO3 PAK4 NUP205 RBKS MUC20 SEC11A SLC25A15 CDC7 CFAP298 ADO ZCRB1 GORAB PCDHGC3 TEP1 PARP9 PON2 ACOX1 CCNG2 IMMT C12orf57 TMEM260 RBM43 KCTD3
TIAL1 GJB3 MTIF3 GPD2 ANKRD13C HSPA9 MUTYH SERAC1 BUD31 LAMC2 RPS27L UFD1 ZC3HC1 SS18 WDR45 COA6 NPDC1 ABCA2 ATP5MG ASH1L LRBA CCDC174 ZNF507 CHRAC1 IMMP1L
COA1 LYPD6 RFT1 SPATA41 SNHG15 BCAS3 RPS6KC1 CDC42SE2 SUDS3 ARHGEF12 SNX6 LOC100128640 SEC22B DNAJC13 LOC282997 CAMSAP2 ITPA PTS TMEM131 RPL32 UQCRC2 TIGD7 LINC01547 SUPV3L1 QNG1
PSMD4 BCAS2 STAG3L4 AP1M2 DISP1 NCKIPSD MRPS21 HDHD2 MBLAC1 NMNAT1 HACL2 NPY1R MCPH1 COPS4 NSRP1 INPP5B PDXDC1 ZMAT3 MRPL1 ALG13 TPI1P2 THOC1 SH3BGRL3 PAN3-AS1 DTX3L
VDAC1 GAPVD1 EVL SPATS2 SNRNP35 TNKS2 NDC80 MSL3B ZNF227 LOC100131564 NOTCH3 LOC100506963 NAT10 FAABTP SUPT3H DEPDC1B PDCD6IP HLTF ARID5B RSBN1L CAPZA1 LOC100129196 MIR190B DDX20 ZNF561
N4BP2L2 CSTF2T GTPBP4 LARP4 CAND1 FRK BCCIP ZNF670 PROSER1 ORC5 GATC LOC646626 POLR1G ATP5MF-PTCD1 WDR87 RPF1 PROS1 ZNF839 HMCN1 NDUFAF1 MIR4519 AP3S1 MMGT1 LOC100507634 ANKRD2
COX7A2 MIR23A NFYC MOCOS HMG20A MATCAP2 SMC4 CIDECP1 FERRY3 CRPPA THAP7 SLC25A43 LOC219347 MGST3 XPO1 MRPL20 MRPS22 SERF2-C15ORF63 NELFA CCT5 TRIM38 NDUFB6 CWC25 RMI1 TDG
TSC1 SLC39A1 TMEM216 CILK1 LOC100506994 ARHGEF2 THAP11 TOR1AIP1 NUP35 ISG20L2 KIF15 SMARCAL1 KPTN CRADD SGMS2 EEF1AKMT2 PGM2 PICALM FLII SMIM15 PPCS VPS33B BBS1 MESP1 H1-2
PANK2 HLA-H GABPA RTN4RL1 ATG4C LOC100288748 SIRT6 ATP1A1-AS1 ZNF562 BAGE5 SCRN1 MAGED2 SNX13 MON2 POLM S100A9 IFT70A TRPM7 METTL18 MACROD1 TAF1D RBM18 FIS1 RPL13 ENTPD6
MEIS2 H3C10 ACBD6 ACTMAP DMXL1 NAA38 TOMM5 ZNF670-ZNF695 SNX21 CSNK1E USP11 CHRM1 ALOXE3 KBTBD7 MRPL44 ZNF697 PFDN4 NUBP1 DZIP3 GMIP SETD1B MLF2 ZNF572 RBM33 RGS9BP
XRN1 LOC286059 RASAL1 B9D2 TMEM267 ARFRP1 LOC100506343 YAE1 HELB ASTE1 SRSF1 LOC100302650 SREK1IP1 LOC647979 RPS8 TOMM20 CTSO BCL2L12 RPL36AL ELF1 DHX15 SRSF10 TRAP1 RAB24 RAD50
MAN2C1 ZNF793 NAXE SMPDL3B GABARAP BANF1 MRPL15 IGHMBP2 ZNF622 RBM7 TWF1 LOC254128 C11orf71 MAT2A BAGE PMF1-BGLAP PDHX DPM3 TMEM234 XRCC2 BNIP1 TRMT11 MAN1A2 METAP2 PSMD6
ELMOD3 L3HYPDH CDIN1 GUCA2A RMND5B MIR191 CSNK2A1 MIR3649 FYCO1 TRA2A CSTF1 WDR33 RPL35A MRM2 LINC00652 CAT TWF2 SNORD55 SETD4 URGCP CLDN7 MIR4738 RAET1E LOC220906 EPB41L1
PLCG1 FAM149B1 TUBD1 ZHX1 ZNF33B GJB7 MYD88 GYS1 PRR14 LINC00265 PIGT GNPAT ZNF234 MIR3650 ANKRD18B HELQ EWSR1 EIF4E2 C21orf91 LOC100131193 RHOBTB2 SEC14L1 LOC441461 KCTD5 SP100
IDE MRPS5 TMF1 RIC8B LOC100506428 CRYZ PRKCE THEM4 ZNF815P PSRC1 CLCF1 EID1 BCDIN3D HIRIP3 MEAF6 GPR87 SDHAF2 PARPBP IDUA AHSA1 KAT5 NIBAN2 FBXO16 CHI3L2 PHF14
FTSJ3 MTX2 ALG1 CCDC97 PRR15L MLKL TBC1D15 CKAP2 TUBGCP3 DBT COX7B CHTOP DDX17 ZNF619 H2AC21 BBS10 CREB3L4 DTWD1 NAA25 NDUFB2 ZNF12 LRATD2 EPC1 ZSCAN21 GCC1
RNPS1 LENG8 KRR1 S100A13 CEBPZ NDUFAF3 PPP1R8 PRP4K PEX11A UBLCP1 UNC45A MIR423 HEMK1 SLC12A2-DT ESR1 ABCA12 ZNF783 ARAP2 OTUD7B HCAR1 SERINC1 MEF2A TOB1 CZIB GPATCH2
UQCRH ISG15 U2SURP PROSER3 SH2B1 MAIP1 H3-3B TBC1D31 SON DNAH14 METTL21A ERCC3 MIR4634 CDC40 POFUT1 PRPF4 LACC1 SLF2 KDM8 ZNF526 WDR13 MTR TFRC CATSPERE WDR55
PYGO2 IWS1 ATXN2 LOC728752 PHF8 DSCAM-AS1 EED AJUBA BTN2A1 LOC284385 LRTOMT NDUFS1 NSMCE2 DAPK3 GTF3C4 SNORD25 TSLIG1 ING3 ABCG1 LOC100134868 GET3 RBAK DNAJB1 ANXA3 SNORD42B
MOB2 RNU4ATAC GSTZ1 CD58 SNORD43 EPM2A TATDN1 CCNT2 LOC100129480 ATIC C9orf43 LOC100507173 TADA3 NCSTN PSMD14 ZNF639 MIS18BP1 KLHL20 QARS MCC LRIG3 MKKS POLR2M RO60 C3orf38
MIR4784 PYROXD2 SNX3 TSTD1 SNORD12C GTF3C2 TRIM3 LOC100133315 ZSCAN31 NIP7 NUP160 DNAJC27-AS1 LIN37 DELE1 MIR3197 MTF1 RNF121 RPS9 ZNF747 SYK DNAJC7 NDUFA9 GPR107 CLN5 EIF1
PLSCR1 LOC100131060 EIF4A2 PIGB PTP4A1 TCAIM ZNF780A TAF7 ZG16B CACYBP RBM12 DYNC2I2 TIRAP ZNF300 RAD51AP1 NDUFB3 ERCC6L2 FNDC3A FIGN NDC1 MIR27A GBP2 GFM1 CEP76 SCFD1
UBXN8 ARL6 UBN1 ZNF436-AS1 RARS2 SLC38A6 HADHA MMP15 BRIX1 CLPTM1 LRR1 ABCA15P CTPS2 FASTKD4 FBXL19-AS1 NEMF GCFC2 DSE MYL12B EIF3K JTB MRPL27 CDC50B ARHGEF19 KPNA3
GLOD5 RBM26-AS1 NOL8 ALDH4A1 TRMT10C MTREX MEPCE MCEE PPP1R37 GALNT4 HSF2BP ZCWPW1 BAG4 USP32 CWC22 NTAQ1 SYF2 SLC49A4 FASTKD2 BDNF-AS COPG1 HDGF MKLN1 PSMC5 SMG7-AS1
MIR23AHG RPL14 GSTK1 PIGV LOC81691 ZNF2 PMF1 MIR636 JADE2 NUDCD3 BBS4 DNAJB14 STMP1 LOC340544 SNORA26 TYW1 SELENOI PRMT9 SKIDA1 CTR9 SUPT4H1 MIR497HG ZNF146 NUDT5 PHYKPL
PSMC2 MIS12 SH3BGRL KAZALD1 GPRC5C SERINC4 HEXA-AS1 ZNF615 GTF2H5 RPLP1 KIAA0586 WAC FUT2BP COPZ1 XGY2 BAGE3 YJU2 PTGR2 LINC00921 ARHGAP27 ALKBH8 WDR18 ZNF460 FAM32A SYTL4
TTLL3 SELENOW YBEY RPL21 POLR3C LIN7C TRIT1 RBBP6 DISP3 UBAC2 MRPL46 TP53I3 EMC7 STYXL1 RPP25L ARIH2OS BAG5 RNF135 ZNF644 LOC100505894 GADD45GIP1 BMS1 MIR4664 CARD8-AS1 PTBP2
HELZ PEX12 NIPAL1 ZNF830 NGLY1 TSPYL4 MRPL11 HEATR6 RPL7L1 ZNF345 MPZL3 KDM5A SNU13 RNF111 BAZ1B ZNF14 PIH1D1 SLC35A3 FUT1 CITED2 ALDH3B2 CPLANE2 MAU2 COX16 H4C2
